Gene set: apc2
Organism: Homo sapiens
Source: Harmonizome dataset GeneRIF Biological Term Annotations
Set type: biological term
Association: gene-biological term associations from literature-supported statements describing functions of genes
Measurement: association by literature curation
adenomatosis polyposis coli 2.  (NCBI Entrez Gene Database, 10297)

Genes (9):
ANAPC11, ANAPC2, APC2, CDCA5, GSN, SLC25A23, SLC25A24, SLC25A25, SNW1
